GO term: inactive sex chromosome
Species: Gallus gallus
Database: Gene Ontology annotations
Description: A sex chromosome that has been inactivated.
Identifier: GO:0098577
Synonyms: inactivated sex chromosome
Parent terms: is a sex chromosome
Aspect: cellular component
Evidence codes: IEA electronic annotation

Genes annotated directly (1):
- HNRNPU (heterogeneous nuclear ribonucleoprotein U): located in, IEA
